N-acetylneuraminate metabolic process
Danio rerio, Gene Ontology annotations

The chemical reactions and pathways involving N-acetylneuraminate, the anion of 5-(acetylamino)-3,5-dideoxy-D-glycero-D-galacto-non-3-ulosonic acid.

Identifier: GO:0006054
Synonyms: N-acetylneuraminate metabolism
Parent terms: is a amino sugar metabolic process; is a carboxylic acid metabolic process
Child terms with annotated genes: N-acetylneuraminate catabolic process (4)
Aspect: biological process
Evidence codes: IEA electronic annotation

Genes annotated directly (3):
- cmah (cytidine monophospho-N-acetylneuraminic acid hydroxylase): involved in, IEA
- cmasa (cytidine monophosphate N-acetylneuraminic acid synthetase a): involved in, IEA
- cmasb (cytidine monophosphate N-acetylneuraminic acid synthetase b): involved in, IEA

Further genes annotated to more specific terms (4):
- amdhd2 (amidohydrolase domain containing 2)
- gnpda2 (glucosamine-6-phosphate deaminase 2)
- npl (N-acetylneuraminate pyruvate lyase (dihydrodipicolinate synthase))
- renbp (renin binding protein)
